Organism: Gallus gallus
Source: miRDB v6.0
Method: targets predicted by MirTarget, scored from 50 to 100; a score above 80 is most likely real

Predicted targets, score 80 to 90 (60):
- CHMP2B (charged multivesicular body protein 2B)
- OSBPL10 (oxysterol binding protein like 10)
- LGMN (legumain)
- RAC1 (ras-related C3 botulinum toxin substrate 1 (rho family, small GTP binding protein Rac1))
- APP (amyloid beta precursor protein)
- LOC418423 (uncharacterized LOC418423)
- DIRC2 (disrupted in renal carcinoma 2)
- TM7SF3 (transmembrane 7 superfamily member 3)
- GABRD (gamma-aminobutyric acid type A receptor delta subunit)
- ABHD18 (abhydrolase domain containing 18)
- RAI14 (retinoic acid induced 14)
- RLF (rearranged L-myc fusion)
- IPO7 (importin 7)
- RAB14 (RAB14, member RAS oncogene family)
- FAM222B (family with sequence similarity 222 member B)
- MYH10 (myosin, heavy chain 10, non-muscle)
- MOCS1 (molybdenum cofactor synthesis 1)
- ATRN (attractin)
- MARCHF1 (membrane associated ring-CH-type finger 1)
- TLDC1 (TBC/LysM-associated domain containing 1)
- AKIRIN2 (akirin 2)
- FMNL2 (formin like 2)
- KAT2B (lysine acetyltransferase 2B)
- PUM1 (pumilio RNA binding family member 1)
- DENND6A (DENN domain containing 6A)
- PSAT1 (phosphoserine aminotransferase 1)
- CALD1 (caldesmon 1)
- LOC101751878 (solute carrier family 2, facilitated glucose transporter member 11-like)
- LUC7L3 (LUC7 like 3 pre-mRNA splicing factor)
- RERE (arginine-glutamic acid dipeptide repeats)
- PDCD6IP (programmed cell death 6 interacting protein)
- MARCKS (myristoylated alanine rich protein kinase C substrate)
- FOXO4 (forkhead box O4)
- DMTF1 (cyclin D binding myb like transcription factor 1)
- PCGF3 (polycomb group ring finger 3)
- TOR1AIP2 (torsin 1A interacting protein 2)
- MASP1 (mannan binding lectin serine peptidase 1)
- TNFRSF1A (TNF receptor superfamily member 1A)
- DHX32 (DEAH-box helicase 32 (putative))
- SMURF2 (SMAD specific E3 ubiquitin protein ligase 2)
- GAS2L3 (growth arrest specific 2 like 3)
- VSTM2A (V-set and transmembrane domain containing 2A)
- GPR26 (G protein-coupled receptor 26)
- SETBP1 (SET binding protein 1)
- ART4 (ADP-ribosyltransferase 4)
- CLTA (clathrin light chain A)
- KANSL1L (KAT8 regulatory NSL complex subunit 1 like)
- TAB2 (TGF-beta activated kinase 1/MAP3K7 binding protein 2)
- GTF2A1 (general transcription factor IIA subunit 1)
- LRP12 (LDL receptor related protein 12)
- LCOR (ligand dependent nuclear receptor corepressor)
- SPRED2 (sprouty related EVH1 domain containing 2)
- CKAP2 (cytoskeleton associated protein 2)
- CD200 (CD200 molecule)
- JPH1 (junctophilin 1)
- ACTR1A (ARP1 actin-related protein 1 homolog A, centractin alpha)
- MLPH (melanophilin)
- KIF20A (kinesin family member 20A)
- OAZ2 (ornithine decarboxylase antizyme 2)
- SNX24 (sorting nexin 24)

Predicted targets, score 90 to 100 (32):
- TWF1 (twinfilin actin binding protein 1)
- ZMYND8 (zinc finger MYND-type containing 8)
- KDELC1 (KDEL motif containing 1)
- TARDBP (TAR DNA binding protein)
- COMP (cartilage oligomeric matrix protein)
- RELL1 (RELT like 1)
- ATF7IP (activating transcription factor 7 interacting protein)
- F3 (coagulation factor III, tissue factor)
- CCDC186 (coiled-coil domain containing 186)
- C9orf72 (C9orf72-SMCR8 complex subunit homolog)
- CPEB2 (cytoplasmic polyadenylation element binding protein 2)
- ADAMTS3 (ADAM metallopeptidase with thrombospondin type 1 motif 3)
- NR3C1 (nuclear receptor subfamily 3 group C member 1)
- BAZ1A (bromodomain adjacent to zinc finger domain 1A)
- LRRC32 (leucine rich repeat containing 32)
- RAB11FIP4 (RAB11 family interacting protein 4)
- ASH1L (ASH1 like histone lysine methyltransferase)
- GNAQ (G protein subunit alpha q)
- VAPB (VAMP associated protein B and C)
- LRRC1 (leucine rich repeat containing 1)
- SLC35F5 (solute carrier family 35 member F5)
- ZBTB41 (zinc finger and BTB domain containing 41)
- GOLIM4 (golgi integral membrane protein 4)
- GAB1 (GRB2 associated binding protein 1)
- DCUN1D4 (defective in cullin neddylation 1 domain containing 4)
- UTRN (utrophin)
- KIF5B (kinesin family member 5B)
- IFT140 (intraflagellar transport 140)
- CCNT2 (cyclin T2)
- CLOCK (clock circadian regulator)
- ROCK2 (Rho associated coiled-coil containing protein kinase 2)
- HECTD1 (HECT domain E3 ubiquitin protein ligase 1)

Transcript models since retired from RefSeq, score 80 or more (63):
XM_015287623, XM_015296712, XM_015289938, XM_015286769, XM_015286764, XM_015275518, XM_015281320, XM_015296714, XM_015290500, XM_015295127, XM_015285518, XM_015289166, XM_015279095, XM_015285296, XM_015280793, XM_015302302, XM_015286763, XM_015285520, XM_015296702, XM_015286762, XM_015286766, XM_015295126, XM_015296703, XM_015296701, XM_015282445,
XM_015286767, XM_004941881, XM_015276724, XM_015296708, XM_015285295, XM_004947062, XM_015284307, XM_421333, XM_015279914, XM_015287624, XM_004947065, XM_015285293, NM_205468, XM_004942982, XM_004947063, XM_015283805, XM_004947068, XM_004947066, XM_015286095, XM_015284308, XM_015284905, XM_015287622, XM_015289010, XM_015281532, XM_015288956,
XM_015286765, XM_015277567, XM_015285519, XM_015289883, XM_015285516, XM_015296705, XM_015284906, XM_015297107, XM_015284324, XM_015282979, XM_015285297, XM_004947064, XM_015284306

microRNA: gga-miR-142-3p
